Organism: Mus musculus
Source: Alliance of Genome Resources curated wild-type expression
Aspect: anatomical structure

Genes expressed here (3):
- Hoxa9 (homeobox A9): (TS18, RNA in situ) PMID:40082722
- Pax1 (paired box 1): (TS15, RNA in situ) PMID:7915533
- Hoxd8 (homeobox D8): (TS15, RNA in situ) PMID:11311170

Structure: somite 25
Identifier: EMAPA:16616
Parent terms: is a trunk somite; part of trunk paraxial mesenchyme
